aspartate-tRNA ligase activity
Caenorhabditis elegans, Gene Ontology annotations

Catalysis of the reaction: ATP + L-aspartate + tRNA(Asp) = AMP + diphosphate + L-aspartyl-tRNA(Asp).

Identifier: GO:0004815
Synonyms: aspartyl-tRNA synthetase activity
Parent terms: is a aminoacyl-tRNA ligase activity
Aspect: molecular function
Evidence codes: IBA biological aspect of ancestor; IEA electronic annotation

Genes annotated directly (2):
- dars-1 (Aspartate--tRNA ligase, cytoplasmic): enables, IEA; IBA
- dars-2 (Aminoacyl-transfer RNA synthetases class-II family profile domain-containing protein): enables, IBA
